Organism: Homo sapiens
Source: miEAA, GO Annotations indirect mature

microRNAs (149):
- hsa-let-7a-5p
- hsa-let-7b-5p
- hsa-let-7e-5p
- hsa-miR-106a-3p
- hsa-miR-122-5p
- hsa-miR-1247-3p
- hsa-miR-125a-3p
- hsa-miR-1304-3p
- hsa-miR-130a-3p
- hsa-miR-130b-3p
- hsa-miR-130b-5p
- hsa-miR-141-3p
- hsa-miR-144-5p
- hsa-miR-149-5p
- hsa-miR-16-1-3p
- hsa-miR-1827
- hsa-miR-183-5p
- hsa-miR-186-5p
- hsa-miR-18a-3p
- hsa-miR-1913
- hsa-miR-200a-3p
- hsa-miR-202-5p
- hsa-miR-203b-3p
- hsa-miR-21-5p
- hsa-miR-215-3p
- hsa-miR-218-2-3p
- hsa-miR-219b-3p
- hsa-miR-2355-5p
- hsa-miR-26b-5p
- hsa-miR-29b-3p
- hsa-miR-301a-3p
- hsa-miR-301b-3p
- hsa-miR-302a-3p
- hsa-miR-302b-3p
- hsa-miR-302c-3p
- hsa-miR-302d-3p
- hsa-miR-302e
- hsa-miR-302f
- hsa-miR-3124-3p
- hsa-miR-3135b
- hsa-miR-3159
- hsa-miR-3160-3p
- hsa-miR-3163
- hsa-miR-324-3p
- hsa-miR-326
- hsa-miR-335-5p
- hsa-miR-337-3p
- hsa-miR-3606-3p
- hsa-miR-3617-5p
- hsa-miR-3652
- hsa-miR-3655
- hsa-miR-3664-5p
- hsa-miR-3666
- hsa-miR-3689a-5p
- hsa-miR-3689b-5p
- hsa-miR-3689d
- hsa-miR-3689e
- hsa-miR-3689f
- hsa-miR-369-3p
- hsa-miR-372-3p
- hsa-miR-373-3p
- hsa-miR-374a-5p
- hsa-miR-374b-5p
- hsa-miR-375-3p
- hsa-miR-377-5p
- hsa-miR-378a-5p
- hsa-miR-3924
- hsa-miR-3929
- hsa-miR-3934-5p
- hsa-miR-4295
- hsa-miR-4313
- hsa-miR-4430
- hsa-miR-4433a-3p
- hsa-miR-4478
- hsa-miR-4487
- hsa-miR-454-3p
- hsa-miR-455-3p
- hsa-miR-4633-5p
- hsa-miR-4649-3p
- hsa-miR-4680-5p
- hsa-miR-4695-5p
- hsa-miR-4696
- hsa-miR-4722-5p
- hsa-miR-4738-3p
- hsa-miR-4740-3p
- hsa-miR-4746-5p
- hsa-miR-4768-3p
- hsa-miR-485-5p
- hsa-miR-5009-3p
- hsa-miR-500b-3p
- hsa-miR-504-3p
- hsa-miR-513a-3p
- hsa-miR-513c-3p
- hsa-miR-5193
- hsa-miR-5197-5p
- hsa-miR-519a-3p
- hsa-miR-519b-3p
- hsa-miR-519c-3p
- hsa-miR-520a-3p
- hsa-miR-520b-3p
- hsa-miR-520c-3p
- hsa-miR-520d-3p
- hsa-miR-520e-3p
- hsa-miR-532-5p
- hsa-miR-548e-5p
- hsa-miR-548p
- hsa-miR-552-3p
- hsa-miR-558
- hsa-miR-5583-3p
- hsa-miR-568
- hsa-miR-5692a
- hsa-miR-5692b
- hsa-miR-5692c
- hsa-miR-584-5p
- hsa-miR-590-3p
- hsa-miR-606
- hsa-miR-6086
- hsa-miR-6134
- hsa-miR-641
- hsa-miR-6499-3p
- hsa-miR-6504-3p
- hsa-miR-6516-5p
- hsa-miR-665
- hsa-miR-6773-3p
- hsa-miR-6778-3p
- hsa-miR-6790-3p
- hsa-miR-6791-3p
- hsa-miR-6799-5p
- hsa-miR-6808-5p
- hsa-miR-6818-3p
- hsa-miR-6821-3p
- hsa-miR-6829-3p
- hsa-miR-6836-3p
- hsa-miR-6845-3p
- hsa-miR-6851-5p
- hsa-miR-6879-3p
- hsa-miR-6880-5p
- hsa-miR-6881-3p
- hsa-miR-6884-5p
- hsa-miR-6893-5p
- hsa-miR-7151-3p
- hsa-miR-7158-3p
- hsa-miR-7160-5p
- hsa-miR-758-5p
- hsa-miR-764
- hsa-miR-7847-3p
- hsa-miR-877-3p
- hsa-miR-9-5p
- hsa-miR-940

microRNA set: preassembly of GPI anchor in ER membrane (GO:0016254)
